ABC-type xenobiotic transporter activity (GO:0008559)
Homo sapiens, miEAA, GO Annotations indirect mature

microRNAs (141):
hsa-miR-4254, hsa-miR-4644, hsa-miR-1291, hsa-miR-185-5p, hsa-miR-1224-3p, hsa-miR-188-5p, hsa-miR-7-5p, hsa-miR-195-3p, hsa-miR-939-5p, hsa-miR-5692b, hsa-miR-4308, hsa-miR-766-3p, hsa-miR-1914-3p, hsa-miR-499b-5p, hsa-miR-1538, hsa-let-7b-5p, hsa-miR-4771, hsa-miR-3184-5p, hsa-miR-935, hsa-miR-520d-5p, hsa-miR-6510-5p, hsa-miR-876-5p, hsa-miR-508-5p, hsa-miR-1273h-3p, hsa-miR-1229-3p,
hsa-miR-192-5p, hsa-miR-451a, hsa-miR-524-5p, hsa-miR-491-3p, hsa-miR-10a-5p, hsa-miR-1-3p, hsa-miR-340-5p, hsa-miR-8085, hsa-miR-4635, hsa-miR-6846-5p, hsa-miR-449b-3p, hsa-miR-520h, hsa-miR-873-5p, hsa-miR-212-3p, hsa-miR-6848-5p, hsa-miR-3622b-3p, hsa-miR-224-5p, hsa-miR-3175, hsa-miR-4675, hsa-miR-4323, hsa-miR-495-3p, hsa-miR-3166, hsa-miR-409-5p, hsa-miR-4496, hsa-miR-873-3p,
hsa-miR-335-5p, hsa-miR-361-3p, hsa-miR-5692c, hsa-miR-23b-3p, hsa-miR-1304-5p, hsa-miR-33a-5p, hsa-miR-4700-3p, hsa-miR-181a-5p, hsa-miR-92a-3p, hsa-miR-26b-5p, hsa-miR-222-3p, hsa-miR-497-3p, hsa-miR-129-5p, hsa-miR-423-5p, hsa-miR-197-3p, hsa-miR-3180-5p, hsa-miR-199a-5p, hsa-miR-16-2-3p, hsa-miR-9-3p, hsa-miR-181a-2-3p, hsa-miR-369-3p, hsa-miR-889-3p, hsa-miR-4758-3p, hsa-miR-519c-3p, hsa-miR-9-5p,
hsa-miR-34b-3p, hsa-miR-374b-5p, hsa-miR-6731-5p, hsa-miR-490-3p, hsa-miR-1323, hsa-miR-2467-3p, hsa-miR-3150a-3p, hsa-miR-6763-5p, hsa-miR-138-2-3p, hsa-miR-1266-3p, hsa-miR-6834-5p, hsa-miR-339-5p, hsa-miR-3074-5p, hsa-miR-4724-5p, hsa-miR-3622a-3p, hsa-miR-1825, hsa-miR-487a-3p, hsa-miR-145-5p, hsa-miR-7151-3p, hsa-miR-345-5p, hsa-miR-4307, hsa-miR-548o-3p, hsa-miR-6738-5p, hsa-miR-4741, hsa-miR-374a-5p,
hsa-miR-186-5p, hsa-miR-328-3p, hsa-miR-6825-5p, hsa-miR-320a-3p, hsa-miR-6734-5p, hsa-miR-124-3p, hsa-miR-142-3p, hsa-miR-223-3p, hsa-miR-3167, hsa-miR-634, hsa-miR-134-5p, hsa-miR-6504-3p, hsa-miR-4306, hsa-miR-5582-3p, hsa-miR-1343-5p, hsa-miR-6807-5p, hsa-miR-4539, hsa-miR-1199-3p, hsa-miR-1226-5p, hsa-miR-125b-5p, hsa-miR-491-5p, hsa-miR-20a-5p, hsa-miR-6805-5p, hsa-miR-6820-5p, hsa-miR-610,
hsa-miR-4745-3p, hsa-miR-98-5p, hsa-miR-4433b-3p, hsa-miR-183-5p, hsa-miR-5195-3p, hsa-miR-21-5p, hsa-miR-92b-3p, hsa-miR-7152-5p, hsa-miR-5194, hsa-miR-6720-3p, hsa-miR-185-3p, hsa-miR-4433a-3p, hsa-miR-16-5p, hsa-miR-615-3p, hsa-miR-199b-5p, hsa-miR-7158-3p
